Organism: Mus musculus
Source: MouseCyc, ConsensusPathDB

Genes (1):
- Hprt1 (hypoxanthine phosphoribosyltransferase 1)

Pathway: guanine and guanosine salvage II
